# autosomal recessive spinocerebellar ataxia 2

Organism: Caenorhabditis elegans
Source: Alliance of Genome Resources disease annotations
Evidence codes: IEA electronic annotation

An autosomal recessive cerebellar ataxia that is characterized by juvenile onset of progressive cerebellar ataxia, axonal sensorimotor peripheral neuropathy, and increased serum alpha-fetoprotein, and has material basis in homozygous or compound heterozygous mutation in the senataxin gene on chromosome 9q34.

Associated genes (1):
- mppa-1 (Mitochondrial-processing peptidase subunit alpha): implicated via orthology, IEA based on PMPCA (Hsa)

Identifier: DOID:0080061
Synonyms: Cerebellar Hypoplasia, Nonprogressive Norman Type; Cerebelloparenchymal Disorder III; congenital cerebellar granular cell hypoplasia and mental retardation; CPD3; CPD III; PMPCA-RELATED CONDITION
Parent terms: is a autosomal recessive cerebellar ataxia; is a primary cerebellar degeneration
